Gene list: Downregulation Of ERBB4 Signaling
Species: Homo sapiens
Database: Enrichr library Reactome Pathways 2024
Set type: genes taking part in a curated pathway
Resource: https://reactome.org/download-data

Genes (9):
- ERBB4 (erb-b2 receptor tyrosine kinase 4)
- ITCH (itchy E3 ubiquitin protein ligase)
- NEDD4 (NEDD4 E3 ubiquitin protein ligase)
- RPS27A (ribosomal protein S27a)
- SRC (SRC proto-oncogene, non-receptor tyrosine kinase)
- UBA52 (ubiquitin A-52 residue ribosomal protein fusion product 1)
- UBB (ubiquitin B)
- UBC (ubiquitin C)
- WWP1 (WW domain containing E3 ubiquitin protein ligase 1)
